microRNA set: MT-ND3
Species: Homo sapiens
Database: miEAA, NPInter precursor

microRNAs (1):
- hsa-mir-99a
